MIXL1 (Mix paired-like homeobox)
Homo sapiens, ChEA3 tissue library, brain

Content: genes co-expressed with the factor in samples of this tissue

Co-expressed genes (300):
BTBD7P1, LMOD3, SPATA4, RP11-567B20.1, RP5-905H7.4, AC004062.2, RP5-1021I20.7, RP11-564H18.1, IGHJ1P, AC005042.1, AC006499.9, AC008622.1, AC010518.2, AC011380.1, AC012363.1, AC016734.1, AC022210.1, AC026449.1, AC055866.1, AC063956.1, AC063956.2, AC069499.1, AC073130.2, AC098784.1, AC104581.1,
AC105009.1, AL135842.1, AL138751.1, AL158839.1, AL162426.1, AL356135.1, AP001888.1, CH17-184J24.5, CR759815.1, CR847794.1, CT476828.15, CT476828.7, CT476828.8, GU182339.12, GU182339.6, GU182343.5, GU182347.12, GU182352.6, GU182354.3, GU182354.5, GU182358.3, IGHD1-1, IGHD1-14, IGHD1-20, IGHD1-26,
IGHD1-7, IGHD1OR15-1A, IGHD1OR15-1B, IGHD2-15, IGHD2-2, IGHD2-21, IGHD2-8, IGHD3-16, IGHD3-22, IGHD3-3, IGHD3-9, IGHD4-11, IGHD4-17, IGHD4-23, IGHD4-4, IGHD4OR15-4A, IGHD4OR15-4B, IGHD5-12, IGHD5-18, IGHD5-24, IGHD5-5, IGHD5OR15-5A, IGHD5OR15-5B, IGHD6-13, IGHD6-19,
IGHD6-25, IGHD6-6, IGHD7-27, IGHVIII-22-2, MICG, NMTRS-TGA3-1, RP1-66C13.2, RP11-145M9.2, RP11-157B13.10, RP11-324E6.8, RP11-467N20.8, RP4-655C5.7, RP6-166C19.18, RP6-166C19.23, TEX28P1, TEX28P2, TRBD1, TRDD1, TRDD2, TRDD3, USP9YP24, VN1R105P, WI2-1043J20.1, XXBAC-BCX105G6.11, ZNF736P12Y,
IGLV3-30, GU182353.5, GU182355.5, IGHD2OR15-2A, IGHD2OR15-2B, RP11-1437A8.2, RP11-395E19.5, GU182360.3, ELOCP12, ELOCP6, KRT18P53, RP11-586K12.7, AL049872.1, AC018902.1, TSPY16P, CTD-3216D2.4, CH17-184J24.3, CH17-184J24.4, CH17-220P3.1, CH17-220P3.2, CH17-220P3.3, REXO1L9P, AC007322.5, RP11-453N3.7, TRBJ2-1,
TSPY18P, TSPY19P, IGKV2-36, RP11-651H2.1, MTND1P1, RP11-468N14.3, ELOCP35, TSPY21P, RP11-163I18.2, RP11-434J24.3, IGLJ4, IGHVII-67-1, CTD-2526L21.2, RP11-552E4.4, ZYXP1, LL22NC03-102D1.16, RP6-166C19.17, RP6-166C19.20, IGHV1-14, RP11-147B8.3, IGHVIII-26-1, AC009121.1, KRTAP9-10P, IGHV3-65, IGHVIII-67-3,
RP11-790L1.3, AC010518.3, AC078974.2, HSFY7P, HSFY8P, LCE3B, RP11-429G17.2, IGKV2-4, RP11-736K12.1, RP11-373F14.1, MTND2P3, RP11-443C10.3, RP11-726G23.6, IGHJ2P, RP11-56L13.6, IGHVII-65-1, RP11-390C19.1, RP11-413N13.1, RP11-417P24.1, RP1-43O17.2, IGHV1OR16-2, RP11-313I2.8, RP11-467N20.11, RP11-726G23.3, IGKV2D-36,
IGHV1-68, RFPL4AP7, ZNF736P4Y, RP11-468N14.4, CDY2B, CT47A6, RP1-249C1.1, HSFY6P, RP11-27G13.5, RP3-433G13.1, KRTAP9-11P, AC007967.2, RPL37P21, RP11-303G3.10, RP11-485B17.3, RP11-373F14.2, ELOCP13, AC010655.1, IGKV3D-31, RP11-432M8.4, RP11-32B5.4, RP11-448N11.3, IGHJ3P, PLCE1P1, GU182338.2,
IGLV3-17, RP11-408E5.8, AF196972.10, DUX4L1, DUX4L2, DUX4L3, DUX4L5, DUX4L6, MTND3P20, CTD-2054H24.1, RAB9AP1, RAB9AP3, RP11-378N18.1, LA16C-60G3.5, RP5-1193P9.2, MTND3P24, RP1-300I2.3, DASS-397D15.5, IGKV2-18, RPL7AP13, RP13-77O11.12, RP11-468N14.8, SPRR2C, CH17-60O17.6, RP11-366N18.5,
ELOCP10, ELOCP34, GS1-388B5.8, RP4-655L22.5, RP11-539E17.3, AC006335.10, RP5-1004I9.2, IGKV3-31, USP9YP33, GU182357.5, RP11-75A5.1, RP6-166C19.22, RP11-380N8.6, PRR20FP, RP11-31A23.1, CTHRC1P1, IGHD3OR15-3A, IGHD3OR15-3B, RP11-483E23.5, AC015818.6, ZNF736P2Y, RP3-380C13.2, IGHV3-54, IGKV1OR2-11, IGKV1OR2-9,
IGHD3-10, HPRT1P3, IGHVIII-67-2, TSPY25P, RP4-608O15.3, RP11-473E1.1, RP1-81D8.6, RP11-510N19.3, REXO1L4P, RP11-373D7.1, IGHV3-50, PHKG1P4, LINC03052, RP11-275O4.4, CT476828.1, CT476828.10, CT476828.12, CT476828.13, CT476828.14, CT476828.16, CT476828.17, CT476828.18, CT476828.19, CT476828.2, CT476828.23,
CT476828.24, CT476828.25, CT476828.3, CT476828.4, CT476828.6, CT476828.9, AC003958.6, RP11-19P22.3, IGHV1OR16-4, IGKV7-3, RCC2P2, IGHV1-12, CH17-212P11.6, H2ACP1, RP11-586K12.5, RP11-552J9.13, AC006445.1, IGHVIII-11-1, OR7G15P, RP11-109F19.1, FABP5P13, AC005794.1, RP11-160K17.1, IGHVIII-76-1, RP11-529A4.10
